# UTP and CTP dephosphorylation II

Organism: Homo sapiens
Source: HumanCyc, ConsensusPathDB

Genes (4):
- CANT1 (calcium activated nucleotidase 1)
- CTPS1 (CTP synthase 1)
- CTPS2 (CTP synthase 2)
- ENTPD1 (ectonucleoside triphosphate diphosphohydrolase 1)
